Organism: Drosophila melanogaster
Source: FlyEnrichr library GO Biological Process GeneRIF
Set type: genes linked to the term through PubMed papers that mention both

Genes (15):
- cher (cheerio)
- ct (cut)
- EcR (Ecdysone receptor)
- hpo (hippo)
- kn (knot)
- Lam (Lamin)
- mir-1 (mir-1 stem loop)
- Nedd4 (Nedd4)
- pbl (pebble)
- pigs (pickled eggs)
- sals (sarcomere length short)
- Sema1a (Semaphorin 1a)
- Strip (Striatin interacting protein)
- vari (varicose)
- wash (washout)

Set: actin cytoskeleton organization (GO:0030036)
